Organism: Homo sapiens
Source: Harmonizome dataset Reactome Pathways 2024
Set type: pathway
Association: protein-pathway associations from curated pathways
Measurement: association by literature curation

Genes (1546):
AAAS, ABCA6, ABL1, ACSL1, ACSS3, ACTB, ACTL6A, ACTL6B, ADIPOQ, ADRM1, AEBP2, AFF4, AGO1, AGO2, AGO3, AGO4, AGPAT2, AGRP, AIFM2, AJUBA, AKAP8L, AKT1, AKT2, AKT3, ALYREF,
ANAPC1, ANAPC10, ANAPC11, ANAPC15, ANAPC16, ANAPC2, ANAPC4, ANAPC5, ANAPC7, ANG, ANGPTL4, APAF1, APOE, AR, ARID1A, ARID1B, ARID2, ARID3A, ARID4B, ARNT, ARNT2, ASH2L, ASZ1, ATAD2, ATF2,
ATF7IP, ATM, ATP1B4, ATR, ATRIP, ATXN3, AURKA, AURKB, AUTS2, AXIN1, BANP, BARD1, BAX, BAZ1B, BAZ2A, BBC3, BCDIN3D, BCL2L11, BCL2L14, BCL6, BCL7A, BCL7B, BCL7C, BDNF, BDP1,
BGLAP, BID, BIRC5, BLK, BLM, BMAL1, BMI1, BMP2, BNIP3L, BOD1, BOD1L1, BRCA1, BRD1, BRD2, BRD7, BRF1, BRF2, BRIP1, BRPF1, BRPF3, BTG1, BTG2, C19orf84, CALM1, CAMK2A,
CAMK2B, CAMK2D, CAMK2G, CAMK4, CARM1, CASC3, CASP1, CASP10, CASP2, CASP6, CAT, CAV1, CAVIN1, CBFB, CBX2, CBX3, CBX4, CBX5, CBX6, CBX8, CCN2, CCNA1, CCNA2, CCNB1, CCNC,
CCND1, CCND2, CCND3, CCNE1, CCNE2, CCNG1, CCNG2, CCNH, CCNK, CCNT1, CCNT2, CD36, CDC16, CDC23, CDC25C, CDC26, CDC27, CDC40, CDC7, CDC73, CDK1, CDK12, CDK13, CDK2, CDK4,
CDK5, CDK5R1, CDK6, CDK7, CDK8, CDK9, CDKN1A, CDKN1B, CDKN2A, CDKN2B, CEBPA, CEBPB, CGA, CGB3, CHD3, CHD4, CHEK1, CHEK2, CHM, CHTOP, CIDEC, CITED1, CITED2, CITED4, CLDN5,
CLP1, CNOT1, CNOT10, CNOT11, CNOT12, CNOT2, CNOT3, CNOT4, CNOT6, CNOT6L, CNOT7, CNOT8, CNOT9, COL1A1, COL1A2, COX4I1, COX4I2, COX5A, COX5B, COX6A1, COX6A2, COX6B1, COX6B2, COX6C, COX7A1,
COX7A2, COX7A2L, COX7B, COX7C, COX8A, COX8C, COXFA4, CPAP, CPSF1, CPSF2, CPSF3, CPSF4, CPSF6, CPSF7, CR1, CRADD, CRCP, CREB1, CREBBP, CRH, CSF1R, CSNK2A1, CSNK2A2, CSNK2B, CSTF1,
CSTF2, CSTF2T, CSTF3, CTDP1, CTLA4, CTNNB1, CTR9, CTSK, CTSL, CTSV, CUL1, CXXC1, CYCS, DAXX, DDB2, DDIT3, DDIT4, DDX21, DDX39A, DDX39B, DDX4, DEK, DGAT2, DGCR8, DHX38,
DICER1, DLL1, DLX5, DLX6, DNA2, DNMT1, DNMT3A, DNMT3B, DNMT3L, DPF1, DPF2, DPF3, DPY30, DR1, DROSHA, DYRK2, E2F1, E2F4, E2F5, E2F6, E2F7, E2F8, EAF1, EAF2, EED,
EGFR, EHMT1, EHMT2, EIF4A3, ELAC2, ELF1, ELF2, ELL, ELL2, ELL3, ELOA, ELOA2, ELOB, ELOC, ELOVL5, EP300, EPC1, ERBB2, ERCC2, ERCC3, ERCC6, ESR1, ESR2, ESRRA, ESRRB,
ESRRG, EXO1, EZH2, FABP4, FANCC, FANCD2, FANCI, FAS, FASLG, FBXO32, FIP1L1, FKBP5, FKBP6, FOS, FOXG1, FOXO1, FOXO3, FOXO4, FOXO6, FOXP3, FURIN, FYTTD1, FZR1, G6PC1, G6PD,
GAD1, GAD2, GADD45A, GAMT, GATA1, GATA2, GATA3, GATA4, GATAD2A, GATAD2B, GCK, GEM, GLI2, GLI3, GLS, GLS2, GP1BA, GPAM, GPI, GPRIN1, GPS2, GPX2, GRIA2, GRIN2A, GRIN2B,
GSK3B, GSR, GTF2A1, GTF2A2, GTF2B, GTF2E1, GTF2E2, GTF2F1, GTF2F2, GTF2H1, GTF2H2, GTF2H3, GTF2H4, GTF2H5, GTF3A, GTF3C1, GTF3C2, GTF3C3, GTF3C4, GTF3C5, GTF3C6, H2AB1, H2AC14, H2AC18, H2AC20,
H2AC4, H2AC6, H2AC7, H2AJ, H2AX, H2AZ2, H2BC1, H2BC11, H2BC12, H2BC12L, H2BC13, H2BC14, H2BC15, H2BC17, H2BC21, H2BC26, H2BC3, H2BC4, H2BC5, H2BC9, H3-3A, H3C15, H3C8, H4C1, HAND2,
HCFC1, HCFC2, HDAC1, HDAC10, HDAC11, HDAC2, HDAC3, HDAC4, HDAC5, HDAC6, HDAC7, HDAC8, HDAC9, HENMT1, HES1, HEY1, HEY2, HIGD1C, HIPK1, HIPK2, HIVEP3, HNF4A, HNF4G, HSP90AA1, HSPD1,
HTT, HUS1, ICE1, ICE2, IFNG, IGFBP1, IGFBP3, IHH, IL2, IL2RA, IL3, IL6, ING2, ING5, INS, INTS1, INTS10, INTS11, INTS12, INTS13, INTS14, INTS2, INTS3, INTS4, INTS5,
INTS6, INTS7, INTS8, INTS9, IPO8, IQSEC3, IRAK1, ITCH, ITGA2B, ITGA4, ITGA5, ITGAL, ITGBL1, IWS1, JAG1, JARID2, JMY, JUN, JUNB, KANSL1, KANSL2, KANSL3, KAT14, KAT2A, KAT2B,
KAT5, KAT6A, KAT8, KCNIP3, KCTD1, KCTD15, KCTD6, KDM5B, KDM6A, KIT, KLF4, KMT2A, KMT2B, KMT2C, KMT2D, KMT5A, KRABD3, KRABD4, KRABD5, KRAS, L3MBTL1, L3MBTL2, LAMTOR1, LAMTOR2, LAMTOR3,
LAMTOR4, LAMTOR5, LBR, LDB1, LEF1, LEO1, LGALS3, LIFR, LIPE, LMO1, LMO2, LPIN1, LPL, LSM10, LSM11, LUZP4, MAEL, MAF, MAGED1, MAGOH, MAGOHB, MAML1, MAML2, MAML3, MAMLD1,
MAP2K6, MAPK1, MAPK11, MAPK14, MAPK3, MAPKAP1, MAPKAPK5, MAX, MBD2, MBD3, MBIP, MCRS1, MDC1, MDM2, MDM4, MEAF6, MECP2, MED1, MED10, MED12, MED13, MED14, MED15, MED16, MED17,
MED20, MED23, MED24, MED25, MED26, MED27, MED30, MED31, MED4, MED6, MED7, MED8, MEF2C, MEN1, MET, MGA, MGLL, MLH1, MLLT1, MLLT3, MLST8, MMP13, MNAT1, MOBP, MORC2,
MOV10, MOV10L1, MPHOSPH8, MRE11, MSH2, MSTN, MSX2, MTA1, MTA2, MTA3, MTERF1, MTF2, MTOR, MTREX, MYB, MYBBP1A, MYBL1, MYBL2, MYC, MYL9, MYO1C, NABP1, NABP2, NAMPT, NBN,
NCBP1, NCBP2, NCOA1, NCOA2, NCOA3, NCOA4, NCOA6, NCOR1, NCOR2, NDC1, NDRG1, NEDD4L, NELFA, NELFB, NELFCD, NELFE, NFATC2, NFE2, NFIA, NFIB, NFIC, NFIX, NFKB1, NFYA, NFYB,
NFYC, NKX2-5, NKX3-2, NLRC4, NOC2L, NOP2, NOTCH1, NOTCH2, NOTCH3, NOTCH4, NPAS4, NPM1, NPPA, NPY, NR0B1, NR0B2, NR1D1, NR1D2, NR1H2, NR1H3, NR1H4, NR1I2, NR1I3, NR2C1, NR2C2,
NR2C2AP, NR2E1, NR2E3, NR2F1, NR2F6, NR3C1, NR3C2, NR4A1, NR4A2, NR4A3, NR5A1, NR5A2, NR6A1, NRBF2, NRBP1, NUAK1, NUDT21, NUP107, NUP133, NUP153, NUP155, NUP160, NUP188, NUP205, NUP210,
NUP214, NUP35, NUP37, NUP42, NUP43, NUP50, NUP54, NUP58, NUP62, NUP85, NUP88, NUP93, NUP98, OCLN, OGT, OPRK1, OPRM1, PABPN1, PAF1, PAGR1, PAPOLA, PARP1, PAX5, PAXIP1, PBRM1,
PCBP4, PCF11, PCGF2, PCGF5, PCGF6, PCK1, PCNA, PDK4, PDPK1, PERP, PEX11A, PF4, PGR, PHAX, PHC1, PHC2, PHC3, PHF1, PHF19, PHF20, PHF20L1, PHLDA1, PIDD1, PIN1, PINK1,
PIP4K2A, PIP4K2B, PIP4K2C, PIP4P1, PITX2, PIWIL1, PIWIL2, PIWIL4, PLAGL1, PLD6, PLIN1, PLIN2, PLIN4, PLK2, PLK3, PLXNA4, PMAIP1, PML, PMS2, PNPLA2, POLDIP3, POLR1A, POLR1B, POLR1C, POLR1D,
POLR1E, POLR1F, POLR1G, POLR1H, POLR2A, POLR2B, POLR2C, POLR2D, POLR2E, POLR2F, POLR2G, POLR2H, POLR2I, POLR2J, POLR2K, POLR2L, POLR3A, POLR3B, POLR3C, POLR3D, POLR3E, POLR3F, POLR3G, POLR3GL, POLR3H,
POLR3K, POLRMT, POM121, POM121C, POMC, POU2F1, POU2F2, POU4F1, POU4F2, PPARA, PPARD, PPARG, PPARGC1A, PPARGC1B, PPHLN1, PPM1A, PPM1D, PPP1R13B, PPP1R13L, PPP2CA, PPP2CB, PPP2R1A, PPP2R1B, PPP2R5C, PRDM1,
PRDM7, PRDX1, PRDX2, PRDX6, PRELID1, PRELID3A, PRKAA1, PRKAA2, PRKAB1, PRKAB2, PRKACA, PRKAG1, PRKAG2, PRKAG3, PRKCB, PRKCQ, PRKRA, PRMT1, PRMT5, PRMT6, PRR5, PSIP1, PSMA1, PSMA2, PSMA3,
PSMA4, PSMA5, PSMA6, PSMA7, PSMB1, PSMB2, PSMB3, PSMB4, PSMB5, PSMB6, PSMB7, PSMC1, PSMC2, PSMC3, PSMC4, PSMC5, PSMC6, PSMD1, PSMD11, PSMD12, PSMD13, PSMD14, PSMD2, PSMD3, PSMD6,
PSMD7, PSMD8, PTEN, PTPN1, PTPN11, PTPN4, PVALB, RABGGTA, RABGGTB, RAD1, RAD17, RAD50, RAD51, RAD51D, RAD9A, RAD9B, RAE1, RAN, RANBP2, RARA, RARB, RARG, RB1, RBBP4, RBBP5,
RBBP7, RBBP8, RBFOX1, RBFOX3, RBL1, RBL2, RBM14, RBM7, RBM8A, RBPJ, RBX1, RELA, REST, RET, RETN, RFC2, RFC3, RFC4, RFC5, RFFL, RGCC, RHEB, RHNO1, RICTOR, RING1,
RMI1, RMI2, RNF111, RNF2, RNF34, RNGTT, RNMT, RNPS1, RORA, RORB, RORC, RPA1, RPA2, RPA3, RPAP2, RPRD1A, RPRD1B, RPRD2, RPS27A, RPTOR, RRAGA, RRAGB, RRAGC, RRAGD, RRM2,
RRM2B, RRN3, RRP8, RSPO3, RTF1, RUNX1, RUNX2, RUNX3, RXRA, RXRB, RXRG, RYBP, SAP130, SAP18, SAP30, SAP30BP, SAP30L, SARNP, SATB2, SCD, SCD5, SCMH1, SCO2, SEC13, SEH1L,
SEM1, SERPINB13, SERPINE1, SESN1, SESN2, SESN3, SETD1A, SETD1B, SETD9, SETDB1, SF3B1, SFN, SGF29, SGK1, SIN3A, SIN3B, SIRT1, SIRT3, SKI, SKIC8, SKIL, SKP1, SKP2, SLBP, SLC2A3,
SLC38A9, SLU7, SMAD1, SMAD2, SMAD3, SMAD4, SMAD6, SMAD7, SMARCA2, SMARCA4, SMARCA5, SMARCB1, SMARCC1, SMARCC2, SMARCD1, SMARCD2, SMARCD3, SMARCE1, SMURF1, SMURF2, SMYD2, SNAPC1, SNAPC2, SNAPC3, SNAPC4,
SNAPC5, SNRPB, SNRPD3, SNRPE, SNRPF, SNRPG, SNW1, SOCS3, SOCS4, SOD2, SOX2, SOX9, SP1, SP7, SPI1, SPOCD1, SPP1, SRC, SREBF1, SRF, SRRM1, SRRT, SRSF1, SRSF11, SRSF2,
SRSF3, SRSF4, SRSF5, SRSF6, SRSF7, SRSF9, SS18, SS18L1, SSB, SSRP1, SST, SSU72, STAT1, STEAP3, STK11, STUB1, SUDS3, SUMO1, SUMO2, SUPT16H, SUPT4H1, SUPT5H, SUPT6H, SUV39H1, SUZ12,
SYMPK, SYT10, TADA2A, TADA3, TAF1, TAF10, TAF11, TAF12, TAF13, TAF15, TAF1A, TAF1B, TAF1C, TAF1D, TAF1L, TAF2, TAF3, TAF4, TAF4B, TAF5, TAF6, TAF7, TAF7L, TAF8, TAF9,
TAF9B, TAL1, TARBP2, TASOR, TASP1, TBL1X, TBL1XR1, TBP, TBX5, TCEA1, TCF12, TCF3, TCF7, TCF7L1, TCF7L2, TDG, TDRD1, TDRD12, TDRD6, TDRD9, TDRKH, TEAD1, TEAD2, TEAD3, TEAD4,
TET1, TET2, TET3, TFAM, TFAP2A, TFAP2B, TFAP2C, TFAP2D, TFAP2E, TFB2M, TFDP1, TFDP2, TGFA, TGFB1, TGIF1, TGIF2, THBS1, THOC1, THOC2, THOC3, THOC5, THOC6, THOC7, THRA, THRB,
THRSP, TIGAR, TJP1, TMEM219, TNFRSF10A, TNFRSF10B, TNFRSF10C, TNFRSF10D, TNFRSF18, TNRC6A, TNRC6B, TNRC6C, TOP3A, TOPBP1, TP53, TP53AIP1, TP53BP2, TP53I3, TP53INP1, TP53RK, TP63, TP73, TPR, TPX2, TRIAP1,
TRIM28, TRIM33, TRIM63, TRPC3, TSC1, TSC2, TSN, TSNAX, TTC5, TTF1, TWIST1, TWIST2, TXN, TXNIP, TXNRD1, U2AF1, U2AF1L4, U2AF2, UBA52, UBB, UBC, UBE2C, UBE2D1, UBE2D3, UBE2E1,
UBE2I, UBE2S, UBTF, UCMA, UHRF1, UPF3B, USP2, USP7, USP9X, UXT, VDR, VEGFA, VENTX, WDR33, WDR5, WDR82, WRN, WWOX, WWP1, WWTR1, XPO1, XPO5, YAF2, YAP1, YBX1,
YEATS2, YEATS4, YES1, YWHAB, YWHAE, YWHAG, YWHAH, YWHAQ, YWHAZ, YY1, ZC3H11A, ZC3H8, ZCCHC8, ZFHX3, ZFP1, ZFP14, ZFP2, ZFP28, ZFP30, ZFP37, ZFP69, ZFP69B, ZFP90, ZFPM1, ZIK1,
ZIM2, ZIM3, ZKSCAN1, ZKSCAN3, ZKSCAN4, ZKSCAN5, ZKSCAN7, ZKSCAN8, ZNF10, ZNF100, ZNF101, ZNF112, ZNF114, ZNF12, ZNF124, ZNF133, ZNF135, ZNF136, ZNF138, ZNF14, ZNF140, ZNF141, ZNF143, ZNF154, ZNF155,
ZNF157, ZNF160, ZNF169, ZNF17, ZNF175, ZNF18, ZNF180, ZNF184, ZNF189, ZNF19, ZNF195, ZNF197, ZNF2, ZNF20, ZNF200, ZNF202, ZNF205, ZNF208, ZNF211, ZNF212, ZNF213, ZNF214, ZNF215, ZNF221, ZNF222,
ZNF223, ZNF224, ZNF225, ZNF226, ZNF227, ZNF23, ZNF230, ZNF233, ZNF234, ZNF235, ZNF248, ZNF25, ZNF250, ZNF253, ZNF254, ZNF256, ZNF257, ZNF26, ZNF263, ZNF264, ZNF266, ZNF267, ZNF268, ZNF273, ZNF274,
ZNF28, ZNF282, ZNF285, ZNF286A, ZNF287, ZNF3, ZNF30, ZNF300, ZNF302, ZNF304, ZNF311, ZNF317, ZNF320, ZNF324, ZNF324B, ZNF331, ZNF333, ZNF334, ZNF337, ZNF33A, ZNF33B, ZNF34, ZNF343, ZNF347, ZNF350,
ZNF354A, ZNF354B, ZNF354C, ZNF37A, ZNF382, ZNF383, ZNF385A, ZNF394, ZNF398, ZNF41, ZNF415, ZNF416, ZNF417, ZNF418, ZNF419, ZNF420, ZNF425, ZNF426, ZNF429, ZNF43, ZNF430, ZNF431, ZNF432, ZNF433, ZNF436,
ZNF439, ZNF440, ZNF441, ZNF442, ZNF443, ZNF445, ZNF446, ZNF45, ZNF454, ZNF460, ZNF461, ZNF468, ZNF470, ZNF471, ZNF473, ZNF479, ZNF480, ZNF483, ZNF484, ZNF485, ZNF486, ZNF490, ZNF492, ZNF493, ZNF496,
ZNF500, ZNF506, ZNF510, ZNF514, ZNF517, ZNF519, ZNF521, ZNF528, ZNF529, ZNF530, ZNF534, ZNF540, ZNF543, ZNF544, ZNF546, ZNF547, ZNF548, ZNF549, ZNF550, ZNF551, ZNF552, ZNF554, ZNF555, ZNF556, ZNF557,
ZNF558, ZNF559, ZNF560, ZNF561, ZNF562, ZNF563, ZNF564, ZNF565, ZNF566, ZNF567, ZNF568, ZNF569, ZNF570, ZNF571, ZNF573, ZNF577, ZNF582, ZNF583, ZNF584, ZNF585A, ZNF585B, ZNF586, ZNF587, ZNF589, ZNF595,
ZNF596, ZNF597, ZNF599, ZNF600, ZNF605, ZNF606, ZNF607, ZNF610, ZNF611, ZNF613, ZNF614, ZNF615, ZNF616, ZNF619, ZNF620, ZNF621, ZNF624, ZNF625, ZNF626, ZNF627, ZNF641, ZNF649, ZNF655, ZNF658, ZNF660,
ZNF662, ZNF664, ZNF665, ZNF667, ZNF668, ZNF669, ZNF670, ZNF671, ZNF675, ZNF676, ZNF677, ZNF678, ZNF679, ZNF680, ZNF681, ZNF682, ZNF684, ZNF688, ZNF689, ZNF691, ZNF692, ZNF696, ZNF697, ZNF699, ZNF70,
ZNF700, ZNF701, ZNF703, ZNF704, ZNF705A, ZNF705D, ZNF705G, ZNF706, ZNF707, ZNF708, ZNF709, ZNF71, ZNF710, ZNF711, ZNF713, ZNF714, ZNF716, ZNF717, ZNF718, ZNF721, ZNF724, ZNF726, ZNF727, ZNF729, ZNF730,
ZNF732, ZNF735, ZNF736, ZNF737, ZNF738, ZNF74, ZNF740, ZNF746, ZNF747, ZNF749, ZNF750, ZNF75A, ZNF75D, ZNF761, ZNF764, ZNF765, ZNF77, ZNF770, ZNF771, ZNF772, ZNF773, ZNF774, ZNF775, ZNF776, ZNF777,
ZNF778, ZNF782, ZNF785, ZNF786, ZNF79, ZNF790, ZNF791, ZNF792, ZNF793, ZNF799, ZNF804B, ZNF816, ZNF839, ZNF860, ZNF875, ZNF92, ZNF93, ZNF99, ZSCAN25, ZSCAN32, ZZZ3

Gene set: Gene expression (Transcription)
Link: https://reactome.org/PathwayBrowser/#/R-HSA-74160
